# R5AL

Organism: Caenorhabditis elegans
Source: WormBase anatomy annotations

Post-embryonic cell of pedigree V6L.ppppaaaa, male sensory rays, neuron, striated rootlet.

Genes expressed here (32):
- arl-13 (ADP-ribosylation factor-like protein 13B): WBPaper00024444
- arl-6 (ADP-ribosylation factor-like protein 6): WBPaper00024444
- bas-1 (Aromatic-L-amino-acid decarboxylase): uncertain, WBPaper00024422
- bbs-5 (BBSome complex member bbs-5): WBPaper00013451
- cat-2 (Biopterin-dependent aromatic amino acid hydroxylase family profile domain-containing protein;Tyrosine 3-monooxygenase): WBPaper00003844
- ceh-13 (Homeobox protein ceh-13): WBPaper00005911
- che-13 (Intraflagellar transport protein che-13): WBPaper00005786
- che-2 (WD_REPEATS_REGION domain-containing protein): WBPaper00003761
- chn-1 (E3 ubiquitin-protein ligase CHIP): uncertain, WBPaper00006537
- dmd-3 (Doublesex- and mab-3-related transcription factor dmd-3): WBPaper00031953
- eat-20 (Abnormal pharyngeal pumping eat-20): WBPaper00003907
- eat-4 (Major facilitator superfamily (MFS) profile domain-containing protein;putative vesicular glutamate transporter eat-4): WBPaper00060815
- eff-1 (Protein kinase domain-containing protein): uncertain, WBPaper00005122
- egl-2 (Potassium voltage-gated channel protein eag): uncertain, WBPaper00003771
- gly-2 (Alpha-1,6-mannosylglycoprotein 6-beta-N-acetylglucosaminyltransferase): WBPaper00005377
- hsp-43 (SHSP domain-containing protein): uncertain, WBPaper00004387
- ins-2 (putative insulin-like peptide beta-type 2): WBPaper00004623
- kal-1 (WAP-type 'four-disulfide core): uncertain, WBPaper00005138
- ldb-1 (LIM domain-binding protein 1;LIM interaction domain-containing protein): WBPaper00004360
- lov-1 (Location of vulva defective 1): WBPaper00003680
- mab-20 (Semaphorin-2A): WBPaper00003939
- mab-21 (Protein male abnormal 21): WBPaper00004801
- mab-23 (DM domain-containing protein mab-23): WBPaper00005463
- mab-3 (Protein male abnormal 3): WBPaper00004324
- mec-6 (Mechanosensory abnormality protein 6): WBPaper00005591
- nhr-22 (Nuclear hormone receptor family member nhr-22): uncertain, WBPaper00006194
- osm-5 (Intraflagellar transport protein 88 homolog): WBPaper00004603
- pkd-2 (Polycystin-2): WBPaper00003680; WBPaper00004854; WBPaper00031505
- rcan-1 (Calcipressin-like protein): uncertain, WBPaper00005829
- sop-3 (Mediator complex subunit 1;Mediator of RNA polymerase II transcription subunit 1.1): WBPaper00004616
- unc-130 (Forkhead box protein unc-130): WBPaper00004380
- unc-18 (Acetylcholine regulator unc-18): uncertain, WBPaper00028400

Genes expressed here: WBPaper00024175 (4):
osm-12 bbs-8 bbs-2 bbs-1

Genes expressed here: uncertain, WBPaper00013489 (13):
AH6.3 aptf-4 ceh-48 ces-2 cwp-1 cwp-2 cwp-3 cwp-4 egl-46 hlh-10 srw-140 tbb-4 twk-9

Genes expressed here: uncertain, WBPaper00024197 (5):
flp-12, flp-17, flp-19, flp-5, flp-6

Identifier: WBbt:0004024
Parent terms: is a R5A; is a post-embryonic cell; part of ray 5 left
